Organism: Pseudomonas aeruginosa PAO1
Source: Gene Ontology annotations
Aspect: biological process
Evidence codes: IBA biological aspect of ancestor

Genes annotated directly (3):
- mmsA (methylmalonate-semialdehyde dehydrogenase): involved in, IBA
- PA0130 (3-oxopropanoate dehydrogenase): involved in, IBA
- PA0747 (aldehyde dehydrogenase): involved in, IBA

GO term: thymine catabolic process
The chemical reactions and pathways resulting in the breakdown of thymine, 5-methyluracil, one of the two major pyrimidine bases present (as thymidine) in DNA but not found in RNA other than (as ribothymidine) in transfer RNA, where it is a minor base.
Identifier: GO:0006210
Synonyms: thymine breakdown; thymine catabolism; thymine degradation
Parent terms: is a pyrimidine nucleobase catabolic process; is a thymine metabolic process
